Relations of Homo sapiens FCGBP in MSigDB transcription factor motif sets, through Pathway Commons

FCGBP has its expression controlled by DBP; ETS2; FOXA1; FOXO4; GATA1; MYB; MYOD1; PAX4; REPIN1; SOX5; TCF3.